TFAP2C (transcription factor AP-2 gamma)
Homo sapiens, ChEA3, ARCHS4 co-expression library

Content: the 300 genes whose expression follows the factor's most closely across public RNA-seq samples

Co-expressed genes (300):
GRHL2, GCM1, NECTIN4, EPPK1, MSX2, PARD6B, SP6, DLX3, ESRP1, ZNF165, TUFT1, TOB1, VGLL1, GRAMD2A, EMP2, ERVV-2, CDH1, XAGE2, GATA3, LGALS16, TFAP2A, CGA, ESRP2, XAGE3, NCOA3,
GAN, KRT77, PAGE4, ZNF217, GLTP, TRPS1, PERP, GRHL1, ERVV-1, TRA2A, KIAA1217, DLG5, OVOL1, RAB25, KRT18, RAB3D, KRT8, AADACL2, RBBP8NL, EFNA1, SPTSSB, GJA1, FOXA1, VSIG10, SACK1B,
TRIM37, CSNK1A1, PROM2, CTTN, ERVFRD-1, GSTA3, ALDH3B2, TMEM64, KRT80, RPL23, EZR, RPS6KB1, FAM25G, PGF, INSL4, DSG1, LCE1E, IQANK1, NCCRP1, DCPH1, SERPINB13, ENDOU, ERBB3, PSMD6, TOR1AIP2,
MUC15, MGP, BPIFC, DSP, KLF5, KLRG2, MLPH, ZNF750, WEE1, LRRC1, KRT19, MTND6P16, INTS6, CD9, CCNE1, IGSF3, CARMIL1, DSC3, BRIP1, MTND6P17, GGCT, NET1, BCAS3, TMPRSS13, CLEC2A,
AP1M2, SPINT1, SMAGP, MYO5C, PER2, ADNP, SPTSSA, TEAD3, INHBB, NF1, SACK1H, HSPB1, SPDEF, ABCA12, EPN3, B4GALT1, JUP, CDC42BPG, GRHL3, MAGEA8, USP32, MAL2, HOXC13, CSDE1, MRPL45,
ZBTB10, TPD52L1, LYPD3, ADAMTS19, PPP1R14C, TMEM45A, CYB561, RAB15, PRELID3B, MPP7, STARD10, GPRC5A, DSC2, SLC25A5, USP43, TINCR, GSE1, MRGPRX1, SLC39A6, HSPB8, SMARCD2, FZD6, UGCG, BMP7, STS,
TBX3, SDC4, YWHAZ, LCE6A, PDCD4, SERTAD4, WNT3, PAWR, PPP1CB, SLC19A2, RAD23B, SAR1A, MIEN1, LRATD2, PLEKHA5, F11R, OCLN, ESR1, ATP6V1C2, APPBP2, CERS3, CELSR2, NMD3, EIF1AD, CLDN8,
XBP1, CREB3L4, KCTD3, ARID2, BCL10, NHSL1, GID8, RAP2C, BNIPL, NANOS3, GREB1, RASA1, ZC3H4, ATP6V1B1, VAV3, SLC35F2, ANXA8, TRIM33, S100A11, SIAH1, TMTC3, ANXA8L1, BAG4, AEBP2, LCE5A,
EEIG2, FHDC1, PSMB3, SAMD12, TMEM161BP1, BZW2, CCDC6, POU2F3, VANGL1, NUDT19, GALNT6, SLC39A11, LY6G6C, BARD1, WWC1, LLGL2, SLC5A6, SERPINA12, HEATR6, PFDN4, LSM12, TP63, GFRA1, MYBL2, CRABP2,
BROX, CDC50B, TRIML1, WFDC5, SLC22A11, CHP1, ZNG1E, JPT2, PCMTD1, SAT1, KLK8, TBL1XR1, COX6C, CACNG4, NLRP2, SEMA3C, HOXC11, NDUFB4P7, NANOG, ARF6, CSTA, SLC12A2, CACUL1, FXYD3, TENT5B,
CDS1, CTNNBIP1, ACKR2, HMGN1P14, LYPLA1, NRK, ELF5, IRX5, ABHD17C, SOX17, NHSL3, SLC13A4, RNF144B, PSMB4, FOXO6, RPS3AP46, SERPINB5, PRSS8, CDC6, PKP3, RAD51C, EPHB4, RREB1, SYCP2, SOX15,
MEX3D, RAP2B, ARHGEF10, PPP1R15B, IRS1, EFHD1, BAMBI, LARP4B, GPATCH2, SIX4, CTSV, SULF2, SLC9A2, PPIC, LAPTM4A, SRSF6, PTPRK, PEG3, CRYBG2, ZNG1A, KDM5B, RAD52, TLK1, DNMT3L, DSTN
